Organism: Homo sapiens
Source: ChEA3 tissue library, endocrine glands
Content: genes co-expressed with the factor in samples of this tissue

Co-expressed genes (300):
BCL2A1, FOXL1, CXCL6, PRSS3, MYEOV, MMP1, DKK3, SLC17A9, CSF2, MMP13, SPANXD, STC1, TMEM132A, CSN1S1, COL7A1, SERPINB7, SPOCK1, SPANXC, STATH, NLRP10, CDH13, XAGE1B, LVRN, SPANXA1, SPANXA2,
MMP3, HAUS6P2, MAGEB1, IL13RA2, XAGE1A, HTN3, CSN3, OR4Q1P, IL1A, COLEC10, LHX1, AMTN, SPANXB1, DDX43P1, IGHV1OR15-6, AC005336.4, WSCD1, UGT1A10, AC171558.3, CLDN14, TGFBI, RP11-95M15.2, SOX5P1, CYP4F11, RP11-193H5.2,
OR11J2P, WTAPP1, TARDBPP1, AC171558.2, OR11J5P, PHF2P2, SPATA31C2, ARL14EPL, RP11-345K9.3, RP11-341G5.2, RP11-78F17.3, RGMB, ALX1, RP11-697E23.1, PLCZ1, DKK1, SPATA16, PLPP4, CPA4, PTGES3P5, CCDC144NL, DNAAF11P1, OR51B2, RP11-496I2.5, CDCP1,
RP11-294C11.7, CTD-2287O16.3, CENPIP1, CTAG2, NF1P6, OR51J1, RP11-460B17.1, OR11H3P, RESF1, KRT34, MAGEB2, SLC6A15, UNC5D, RAB3B, TFF2, UBE2V1P12, ANKRD20A7P, RP11-294C11.8, FDCSP, NPTXR, MAGEC3, NAA11, OR51M1, RP11-566K19.8, RP11-294C11.1,
TIMP2, OR52D1, SGCZ, RP11-344E13.1, IL36G, ULBP2, CTD-2083E4.5, GDF11, MYOCD, SMOC1, OR51I1, NCOA3, C11orf87, ZNF335, NIPAL4, OR51A10P, CXCL8, OR51K1P, BASP1, IL1B, KLF7P1, USP24P1, DKKL1P1, OR4H6P, LONRF2P1,
SLFNL1, OR51B4, DUSP10, AJAP1, CNIH3, GOLGA2P11, GTF2IP3, FADS3, RP11-294C11.10, ACTBL2, RPL18AP3, TNFAIP3, GULP1, SERTAD2, TP53TG5, RNASEH1P1, GDNF, VTA1P2, RND3, JARID2, NR1D1, RP11-294C11.3, RASSF8, DOK5, RNASEH1P2,
RP11-566K19.11, RP11-170N16.2, IL33, ADGRL4, AC093616.4, CTD-2010I16.1, ANKRD33, CD274, RPS19P6, RP11-252I13.1, KRT79, AL356585.1, AL356585.2, CEBPB, POTEM, ADAMTS6, CNOT6LP1, COL12A1, PPP4R4, IRF7, ZNF80, CTD-2533G20.1, CSAG3, FOXC2, TEKT4,
RP1-34B20.4, HMGA1P1, RP11-526D8.7, NBPF21P, INHBA, TRIML2, H1-6, RP11-456J20.1, SNX19P2, PDCD1LG2, PMEPA1, LPXN, ADAMTS1, OR51B8P, AC139712.2, RP11-713C19.1, IGKV1OR-2, RP3-359N14.1, CCT5P1, RP11-618P13.1, NBPF2P, ST13P12, UNC13D, PYDC2, PSG6,
PRDM8, OR51B5, ZP4, FIBCD1, APCDD1L, CYP4A22, NF1P2, IL12A, PRPF19P1, LA16C-60H5.7, CBLIF, RPS20P15, NETO1, RP11-299H22.3, HERC5, SERPINA9, GABRQ, RP11-294C11.9, FOXG1, BEND4, ZPLD1, LIF, RP11-336F14.1, AC133644.3, OR4N4,
PTPRU, PSG11, NPBWR1, RP1-21O18.3, RP11-983G14.5, OR51B3P, TNRC18P1, MAPKAPK5P1, MSANTD2P1, RP11-299H22.4, NAP1L4P1, LRRC8C, DHRS9, FST, SPOCD1, MRPL45P1, TSC22D2, ANKRD30BP1, ZNF299P, TEX13B, TOX, RP11-781M16.1, AC073109.2, LYPD6, ARSI,
PLEKHA7, HLA-V, DNTTIP1, DRD3, RP11-294C11.11, AC104389.31, KYNUP2, SNX18P4, KLF7, CEACAMP10, AC091813.2, RP11-551G24.2, C12orf56, TOX2, GRPR, AC171558.1, RP5-1049G16.4, CDK17, FAM133A, DAB1, CYP4F27P, GTF2IP6, AP000647.3, PMPCAP1, CCL20,
IL24, CNBD1, CEP295NL, PSG7, AP3S1, PALM2AKAP2, RPP40P1, ODAD2, GRAMD4P2, ASXL1, ADAM19, CASP4, OR4G4P, HMGA1, HS3ST5, KPRP, GREM1, ANGPTL2, PLA2G4C, RPL9P7, PLAUR, SYNJ2, SLAMF6, RP11-47I22.4, LINC00431

Transcription factor: POU2F2 (POU class 2 homeobox 2)
